adenylate cyclase-inhibiting G protein-coupled receptor signaling pathway
Xenopus tropicalis, Gene Ontology annotations

A G protein-coupled receptor signaling pathway in which the signal is transmitted via the inhibition of adenylyl cyclase activity and a subsequent decrease in the intracellular concentration of cyclic AMP (cAMP).

Identifier: GO:0007193
Synonyms: adenylate cyclase-inhibiting GPCR signaling pathway; G protein signaling, adenylate cyclase inhibiting pathway; G protein signaling, adenylyl cyclase inhibiting pathway; G protein signalling, adenylate cyclase inhibiting pathway; G protein signalling, adenylyl cyclase inhibiting pathway; G-protein signaling, adenylate cyclase inhibiting pathway
Parent terms: is a adenylate cyclase-modulating G protein-coupled receptor signaling pathway
Child terms with annotated genes: adenylate cyclase-inhibiting dopamine receptor signaling pathway (2); adenylate cyclase-inhibiting G protein-coupled acetylcholine receptor signaling pathway (18); adenylate cyclase-inhibiting serotonin receptor signaling pathway (5)
Aspect: biological process
Evidence codes: IBA biological aspect of ancestor; IEA electronic annotation; ISS sequence or structural similarity

Genes annotated directly (5):
- aplnr (apelin receptor): acts upstream of or within, ISS
- casr (calcium-sensing receptor): acts upstream of or within, IEA
- cxcr4 (C-X-C motif chemokine receptor 4): acts upstream of or within, ISS
- npy2r (neuropeptide Y receptor Y2): acts upstream of or within, IEA
- psap (prosaposin (variant Gaucher disease and variant metachromatic leukodystrophy)): acts upstream of or within, IEA | involved in, IBA

Genes annotated directly: involved in, IBA (6):
- palm (paralemmin)
- mtnr1a (melatonin receptor 1A)
- gpr37l1 (G protein-coupled receptor 37 like 1)
- gpr176 (G protein-coupled receptor 176)
- gpr37 (G protein-coupled receptor 37 (endothelin receptor type B-like))
- gnai2 (guanine nucleotide binding protein (G protein), alpha inhibiting activity polypeptide 2)

Further genes annotated to more specific terms (25):
hrh4.f5, drd4, htr1e, chrm4, hrh4.e1, hrh4.f2, LOC100497949, hrh4.g1, hrh4.f1, hrh4.f6, LOC116411749, chrm3, hrh4.f7, hrh4.g3, hrh4.d1, chrm5, LOC116411746, LOC100494476, chrm1, LOC116411748, chrm2, htr1f, drd2, LOC116411747, LOC100496115
